Organism: Rattus norvegicus
Source: miEAA, miRBase Family precursor

microRNAs (14):
- rno-let-7a-1
- rno-let-7a-2
- rno-let-7b
- rno-let-7c-1
- rno-let-7c-2
- rno-let-7d
- rno-let-7e
- rno-let-7f-1
- rno-let-7f-2
- rno-let-7g
- rno-let-7i
- rno-mir-3596b
- rno-mir-3596d
- rno-mir-98

microRNA set: let-7
